vagina hypoplasia
Mus musculus, Mouse Genome Informatics, Mammalian Phenotype annotations of single-gene genotypes

decrease in the number of normal cells in normal arrangement in the vagina, typically resulting in decreased size

Identifier: MP:0008984
Synonyms: hypoplastic vagina; rudimentary vagina; vaginal hypoplasia
Parent terms: is a small vagina

Genes whose perturbation gives this phenotype (1):
- Esr1 (estrogen receptor 1 (alpha)): Esr1<tm1Geog>/Esr1<tm1Geog> PMID:18339713; Esr1<tm1.1Mma>/Esr1<tm1.1Mma> PMID:10976058
